Gene list: LINC02656
Species: Homo sapiens
Database: Enrichr library lncHUB lncRNA Co-Expression
Set type: genes whose expression correlates most with the named gene across public RNA-seq samples
Resource: https://amp.pharm.mssm.edu/lnchub/

Genes (100):
CLK4, LRP2BP, SPATA31G1, KMT2C, GCNT7, TAS2R19, DSPP, SREK1, DIP2C-AS1, TAS2R46, KANSL1L, OCLM, SLC9C1, ZNF292, ZNF611, TRIM13, USP45, KIAA0825, PUS7L, ZBTB37, SPDYE1, KCNRG, HMBOX1, WDR74, RBM33,
RNPC3, BCLAF3, ANKRD36C, MON2, TAS2R50, NOTCH2NLA, ZNF449, SPDYE16, GPR52, TAS2R4, MYO9A, TAS2R31, VMP1, HAPSTR1, CHD9, ANKRD36B, RC3H1, ZNF518A, TAS2R20, WDR27, SMG1, MYSM1, C11orf65, BRWD1, UBN2,
DGKH, AGO3, NKTR, NFAT5, ZNF26, PHC3, DMTF1, VPS13A, GPR18, CCDC7, PBOV1, TYW5, USP34, ANKAR, TAS2R13, CDR1, N4BP2L2, CPLANE1, PURA, GPR82, MAP3K2, SHPRH, ADAM20, CHD2, ANKRD61,
TAS2R30, ZNF160, ZBTB20, ATM, POU5F2, GNRH1, CCDC14, HYCC2, ATXN1, VPS13C, LNPEP, MBD5, CFLAR, TAS2R3, INO80D, ZNF460, PTAR1, SPDYE5, SFT2D2, ANKRD36, ZNF354B, INTS6, ZNF546, RASA2, ZNF891
